Organism: Saccharomyces cerevisiae S288C
Source: Saccharomyces Genome Database phenotype annotations

Genes whose perturbation gives this phenotype (1):
- ERG6 (sterol 24-C-methyltransferase): null, classical genetics, catechol (1.6mg/ml), >2-fold increase in the levels of D-gluconate in the null mutant treated with catechol compared to > PMID:38450166

Phenotype: chemical compound accumulation: increased (D-gluconate)
Parent terms: is a chemical compound accumulation: increased
